microRNA set: pre-mRNA intronic binding (GO:0097157)
Species: Mus musculus
Database: miEAA, GO Annotations indirect mature

microRNAs (46):
mmu-miR-1195, mmu-miR-1197-3p, mmu-miR-1198-5p, mmu-miR-124-3p, mmu-miR-124-5p, mmu-miR-125b-1-3p, mmu-miR-132-3p, mmu-miR-136-5p, mmu-miR-145a-5p, mmu-miR-15a-5p, mmu-miR-17-5p, mmu-miR-181a-5p, mmu-miR-190a-5p, mmu-miR-1b-5p, mmu-miR-202-3p, mmu-miR-202-5p, mmu-miR-20a-5p, mmu-miR-223-3p, mmu-miR-26a-5p, mmu-miR-297a-5p, mmu-miR-297b-3p, mmu-miR-3089-5p, mmu-miR-323-5p, mmu-miR-340-5p, mmu-miR-343,
mmu-miR-344d-3p, mmu-miR-344e-3p, mmu-miR-3473c, mmu-miR-350-3p, mmu-miR-362-5p, mmu-miR-410-3p, mmu-miR-466a-3p, mmu-miR-466b-3p, mmu-miR-466c-3p, mmu-miR-466d-3p, mmu-miR-466e-3p, mmu-miR-466l-3p, mmu-miR-466n-3p, mmu-miR-466p-3p, mmu-miR-467g, mmu-miR-5113, mmu-miR-590-3p, mmu-miR-712-5p, mmu-miR-713, mmu-miR-876-5p, mmu-miR-9-5p
